Organism: Homo sapiens
Source: Harmonizome dataset TISSUES Text-mining Tissue Protein Expression Evidence Scores
Set type: tissue
Association: protein-tissue associations from automated text-mining of biomedical literature
Measurement: association by text-mining

Genes (256):
NDUFC2, USP25, SAMSN1, MED19, MIRLET7C, NPC2, PDE4A, TRPC5, HMGA1, TOP3A, CASP3, SRSF1, TP53, NFATC2IP, GNAQ, TNFRSF10B, ACTB, RTN1, ACTG1, ADPGK, ABCC1, TNFSF10, CASP8, XIAP, PPP1R12A,
SEMA3B, TYMP, GSTM2, NKX2-1, BAX, RECK, DDC, CASP9, HRAS, PARP1, RNF111, BIRC5, AKT1, BCL2L1, ATP2C1, ARPC5, FAM133A, PPP1R13B, H2AX, CCPG1, TAGLN2, CDKN1A, ABCG2, CDCA7L, ANXA5,
TOP1, CERS2, BCL2, BUD23, DIABLO, SESN2, CAV1, PPP1R13L, EGFR, ITIH3, TSPYL5, TP53I3, DDIT3, ILKAP, CTSB, AIMP2, TSPYL4, CCNB1, SEBOX, CIP2A, CDK4, MTOR, HSPBP1, PTEN, MDM4,
HERPUD1, PIK3CA, FADD, CDK1, PRKAA2, ROMO1, ATG5, EML4, CEBPG, CCAR1, RPS6KB1, RARG, SKIL, PDIA4, HDAC4, MDC1, BECN1, TUBA1B, HDAC9, MIR98, DDIT4, ZNF148, NRAS, PLK2, PRKDC,
CDC25C, CASP4, PLP2, SARS1, AMBP, FHIT, DUSP1, FBXO17, CLSPN, DCK, TNFRSF10D, RUNX3, MDM2, CASP7, KRAS, RASSF5, CDC25B, PTGS2, GADD45A, TOPBP1, FAF1, CCND1, ATM, CDH1, STAT3,
SERPINB5, IL17RA, FASLG, MAPRE1, DRD5, DKK4, CA4, TOMM7, COL18A1, XBP1, SHPRH, EIF2AK3, IGFBP3, TRAF4, CDK2, RARB, AXIN1, NQO1, CTNND1, MVD, OCA2, THAP1, ESPL1, DDB2, BACE2,
SFRP1, HK2, VDAC2, HDAC3, GDF15, RRM2B, PHLDA1, NFKBIA, HNRNPA2B1, AKAP12, MGMT, TGFBR3, FDXR, PTK6, INHBA, MGAT3, EFEMP1, RASSF1, GSK3A, RXRA, CFLAR, STK38, MELTF, DKK2, NOX5,
BIRC2, ADAM8, HDAC8, AKR1B10, IL24, UBC, MYH2, YY1, PLK1, BMPR1B, PPM1D, RPS27A, EIF4H, EIF4B, CRYZ, UBB, TNFRSF10A, MMP7, CCNE2, HIF1A, HNRNPDL, BUB1, DYNLT4, HYOU1, PNMA1,
HNRNPC, TNFRSF6B, DNTT, ACTC1, CCND3, CDKN2A, TOP2B, EGR1, ADM2, TIMELESS, ERCC4, TXNL1, ABCB6, DKK1, CAT, CHEK1, SIL1, TUBB4B, ERCC5, CXCL3, IGF1R, MIR21, SNW1, ABCC3, HDAC1,
CD55, CD59, MMP2, SFN, CLIC4, GSTP1, PTP4A1, CETN2, MET, YBX3, SBDS, CLIC1, YARS1, H3-7, H3-3A, H3-3B, HSP90AA1, AMER1, DYNLT1, GMNN, MYCL, TNFRSF21, CDK6, CASP10, SEMA3F,
TYRO3, PKM, WWOX, CXCL12, WIF1, BAD

Set: large cell carcinoma cell
A group of lung cancers in which the cells are large and look abnormal. (BRENDA Tissue and Enzyme Source Ontology, BTO_0002059)
